kidney inflammation
Mus musculus, Mouse Genome Informatics, Mammalian Phenotype annotations of single-gene genotypes

local accumulation of fluid, plasma proteins, and leukocytes in the kidney

Identifier: MP:0001859
Synonyms: nephritis; renal inflammation
Parent terms: is a abnormal kidney physiology; is a renal/urinary system inflammation
Child terms with annotated genes: tubular nephritis (6); glomerulonephritis (94); pyelonephritis (5); pyelitis (1); tubulointerstitial nephritis (25)

Genes whose perturbation gives this phenotype (66):
- Fas (Fas cell surface death receptor): Fas<lpr>/Fas<lpr> PMID:9472669
- Coxfa4l3 (cytochrome c oxidase associated subunit FA4L3): AA467197<em1Nyam>/AA467197<em1Nyam> PMID:38296961
- Slc3a1 (solute carrier family 3, member 1): Slc3a1<pbl>/Slc3a1<pbl> PMID:12923163
- Ermp1 (endoplasmic reticulum metallopeptidase 1): Ermp1<em1Gjom>/Ermp1<+> PMID:39873175
- Trp63 (transformation related protein 63): Trp63<tm2Brd>/Trp63<+> PMID:16107615
- Arid5b (AT-rich interaction domain 5B): Arid5b<Gt(ROSA)75Sor>/Arid5b<Gt(ROSA)75Sor> PMID:17143286
- Col4a1 (collagen, type IV, alpha 1): Col4a1<tm1.1Ics>/Col4a1<tm1.1Ics> PMID:26260163; Col4a1<tm1.1Ics>/Col4a1<+> PMID:26260163
- Metrnl (meteorin, glial cell differentiation regulator-like): Metrnl<tm1d(KOMP)Wtsi>/Metrnl<tm1d(KOMP)Wtsi> PMID:30464051
- Cd2ap (CD2-associated protein): Cd2ap<em1Irgu>/Cd2ap<em1Irgu> PMID:30612599
- Efs (embryonal Fyn-associated substrate): Efs<tm1Kale>/Efs<tm1Kale> PMID:16314525
- Fcgr2b (Fc receptor, IgG, low affinity IIb): Fcgr2b<tm1Ttk>/Fcgr2b<tm1Ttk> PMID:10981970
- Pja2 (praja ring finger ubiquitin ligase 2): Pja2<tm1.2Afel>/Pja2<tm1.2Afel> PMID:38379085
- Wdr83 (WD repeat domain containing 83): Wdr83<tm1Guwo>/Wdr83<+> PMID:19726548
- Fah (fumarylacetoacetate hydrolase): Fah<tm1Mgo>/Fah<tm1Mgo> PMID:10518553
- Tnfaip3 (tumor necrosis factor, alpha-induced protein 3): Tnfaip3<tm1Ama>/Tnfaip3<tm1Ama> PMID:11009421
- Dusp22 (dual specificity phosphatase 22): Dusp22<tm1Tht>/Dusp22<tm1Tht> PMID:24714587
- Mitf (melanogenesis associated transcription factor): Mitf<Tg(Tff3-Tmem207)2Tamo>/Mitf<+> PMID:28666097
- Cxcr3 (C-X-C motif chemokine receptor 3): Cxcr3<tm1Raks>/Cxcr3<tm1Raks> PMID:19734217
- Orm2 (orosomucoid 2): Orm2<tm1(KOMP)Vlcg>/Orm2<tm1(KOMP)Vlcg> PMID:32651445
- Col4a4 (collagen, type IV, alpha 4): Col4a4<bwk>/Col4a4<bwk> PMID:24522496
- Lepr (leptin receptor): Lepr<db>/Lepr<db> PMID:36863097
- Crim1 (cysteine rich transmembrane BMP regulator 1): Crim1<Gt(KST264)Byg>/Crim1<Gt(KST264)Byg> PMID:19776720
- Mark2 (MAP/microtubule affinity regulating kinase 2): Mark2<tm1Hpw>/Mark2<tm1Hpw> PMID:11287624
- Kit (Kit proto-oncogene receptor tyrosine kinase): Kit<W>/Kit<W-v> PMID:16180252
- Umod (uromodulin): Umod<tm1.1Rvt>/Umod<+> PMID:28325753; Umod<tm1.1Rvt>/Umod<tm1.1Rvt> PMID:28325753; Umod<em1Duf>/Umod<+> PMID:28990932
- Cyp19a1 (cytochrome P450, family 19, subfamily a, polypeptide 1): Cyp19a1<tm1Esi>/Cyp19a1<tm1Esi> PMID:15314222
- Ighm (immunoglobulin heavy constant mu): Ighm<tm1Msn>/Ighm<tm1Msn> PMID:10748243
- Grn (granulin): Grn<tm1.1Aidi>/Grn<tm1.1Aidi> PMID:30271659
- Pip4k2c (phosphatidylinositol-5-phosphate 4-kinase, type II, gamma): Pip4k2c<tm1b(KOMP)Wtsi>/Pip4k2c<tm1b(KOMP)Wtsi> PMID:27313209
- Psap (prosaposin): Psap<tm2Ggb>/Psap<tm2Ggb> PMID:18480170
- Foxo3 (forkhead box O3): Foxo3<Gt(XAO26)Byg>/Foxo3<Gt(XAO26)Byg> PMID:15308101
- Sugct (succinyl-CoA glutarate-CoA transferase): Sugct<tm1.2Kald>/Sugct<tm1.2Kald> PMID:31722069
- Zfp950 (zinc finger protein 950): Zfp950<Gt(ROSA)76Sor>/Zfp950<Gt(ROSA)76Sor> PMID:17143286
- Golm1 (golgi membrane protein 1): Golm1<Gt(KST273)Byg>/Golm1<Gt(KST273)Byg> PMID:18830387
- Tnfrsf13b (tumor necrosis factor receptor superfamily, member 13b): Tnfrsf13b<tm1Vmd>/Tnfrsf13b<tm1Vmd> PMID:12594954
- Fryl (FRY like transcription coactivator): Fryl<Gt(Ayu21-T312)Imeg>/Fryl<Gt(Ayu21-T312)Imeg> PMID:29409347
- Slc2a9 (solute carrier family 2 (facilitated glucose transporter), member 9): Slc2a9<tm1.2Thor>/Slc2a9<tm1.2Thor> PMID:19706426
- C1galt1 (core 1 synthase, glycoprotein-N-acetylgalactosamine 3-beta-galactosyltransferase, 1): C1galt1<ptl1>/C1galt1<ptl1> PMID:17062753
- Map3k14 (mitogen-activated protein kinase kinase kinase 14): Map3k14<aly>/Map3k14<aly> PMID:9010048
- Trex1 (three prime repair exonuclease 1): Trex1<tm1Tld>/Trex1<tm1Tld> PMID:22284419; Trex1<tm1Tld>/Trex1<tm1Tld> PMID:27496731
- Clec2h (C-type lectin domain family 2, member h): Clec2h<tm1.1Apma>/Clec2h<tm1.1Apma> PMID:35318366
- Nos3 (nitric oxide synthase 3, endothelial cell): Nos3<tm1Unc>/Nos3<tm1Unc> PMID:19036847
- Gata5 (GATA binding protein 5): Gata5<tm1.2Nemr>/Gata5<tm1.2Nemr> PMID:26617239
- Aprt (adenine phosphoribosyl transferase): Aprt<tm1Jat>/Aprt<tm1Jat> PMID:8643571; Aprt<tm1Vri>/Aprt<tm1Vri> PMID:9776749
- Dnase1 (deoxyribonuclease I): Dnase1<tm1Tmo>/Dnase1<tm1Tmo> PMID:10835632; Dnase1<tm1Tmo>/Dnase1<+> PMID:10835632
- Ptgs2 (prostaglandin-endoperoxide synthase 2): Ptgs2<tm2.1(Ptgs1)Fun>/Ptgs2<tm2.1(Ptgs1)Fun> PMID:17110378; Ptgs2<tm1.1Fun>/Ptgs2<tm1.1Fun> PMID:19357295
- Htr3a (5-hydroxytryptamine (serotonin) receptor 3A): Htr3a<tm1Ckn>/Htr3a<tm1Ckn> PMID:15201326
- Sgpl1 (sphingosine phosphate lyase 1): Sgpl1<Gt(ROSA)78Sor>/Sgpl1<Gt(ROSA)78Sor> PMID:17143286
- Slc19a3 (solute carrier family 19, member 3): Slc19a3<tm1Said>/Slc19a3<tm1Said> PMID:19879271
- Uox (urate oxidase): Uox<em1Cli>/Uox<em1Cli> PMID:28729031
- Lat (linker for activation of T cells): Lat<tm1.1Mal>/Lat<tm1.1Mal> PMID:29902238
- Tiparp (TCDD-inducible poly(ADP-ribose) polymerase): Tiparp<Gt(ROSA)79Sor>/Tiparp<Gt(ROSA)79Sor> PMID:17143286
- Sctr (secretin receptor): Sctr<tm1Bkcc>/Sctr<tm1Bkcc> PMID:17283064
- Ren1 (renin 1 structural): Ren1<tm1Tkh>/Ren1<tm1Tkh> PMID:15563565
- Mocos (molybdenum cofactor sulfurase): Mocos<em2(IMPC)Ics>/Mocos<em2(IMPC)Ics> PMID:35372998
- Gne (glucosamine (UDP-N-acetyl)-2-epimerase/N-acetylmannosamine kinase): Gne<tm1.1Masn>/Gne<tm1.1Masn> PMID:22253810
- Lrrk2 (leucine-rich repeat kinase 2): Lrrk2<tm2.1Shn>/Lrrk2<tm2.1Shn> PMID:20457918
- Trpv1 (transient receptor potential cation channel, subfamily V, member 1): Trpv1<tm1Jul>/Trpv1<tm1Jul> PMID:19794112
- Traf3ip2 (TRAF3 interacting protein 2): Traf3ip2<tm1.1Lix>/Traf3ip2<tm1.1Lix> PMID:18624351
- Trpv5 (transient receptor potential cation channel, subfamily V, member 5): Trpv5<Hcalc1>/Trpv5<+> PMID:23383183; Trpv5<Hcalc1>/Trpv5<Hcalc1> PMID:23383183
- Cd1d1 (CD1d1 antigen): Cd1d1<tm1Luc>/Cd1d1<tm1Luc> PMID:12902521
- Ace (angiotensin I converting enzyme): Ace<tm1Unc>/Ace<tm1Unc> PMID:7753170; Ace<tm1Mcf>/Ace<tm1Mcf> PMID:8598926; Ace<tm1Keb>/Ace<tm1Keb> PMID:8642790; 1 more
- Slc26a1 (solute carrier family 26 (sulfate transporter), member 1): Slc26a1<tm1Mark>/Slc26a1<tm1Mark> PMID:20160351
- Nphp3 (nephronophthisis 3 (adolescent)): Nphp3<pcy>/Nphp3<pcy> PMID:3712587; Nphp3<pcy>/Nphp3<pcy> PMID:1883968; Nphp3<pol>/Nphp3<pol>
- Pkd1 (polycystin 1, transient receptor potential channel interacting): Pkd1<tm1Djmp>/Pkd1<tm1Djmp> PMID:15496422; Pkd1<tm1Jzh>/Pkd1<+> PMID:9988265
- Gpr132 (G protein-coupled receptor 132): Gpr132<tm1Witt>/Gpr132<tm1Witt> PMID:11371358

Further genes annotated to more specific terms (106):
Tnip1, Magi2, Gstk1, Cybb, Anta, Man2a1, Grk6, Bcl2l11, Ro60, Ank1, Cfh, Upk1a, Mdk, Pdcd1, Gnb1l, Fen1, Rc3h1, Arhgdia, Relb, Il12rb2, Alms1, Syk, Mims2, Esr1, Rassf5,
B4galt1, Smad3, Scarf1, Top3b, Rubcn, Polb, Prkcd, Pdss2, Os, E2f2, Tlr8, Ca2, Rpl22, Hmox1, C3, Pgm3, Mtus1, Tns1, Nfe2l2, Mta2, Glis2, Wwtr1, Hr, Xdh, Coro1a,
Tlr7, Cd72, Ifih1, Tns2, Gdnf, Cdkn1a, Ifng, Ptpn22, Socs1, Lpo, Slc12a1, Col4a3, Dcn, Pkn1, Spta1, Plcg2, Serpine1, Dtx1, Ash1l, Col4a5, Tusc2, Mgat2, Unc93b1, Agt, Gpx7,
Fgl2, Sptb, Cebpb, Apcs, Ikzf3, C1qa, Lamb2, Tank, Nfat5, C4b, Cd151, Bsg, Slc7a9, Wt1, Fan1, Mmut, Ptprc, Wipf1, Gadd45b, Gadd45a, Pik3c2a, Sirt1, Was, Lyn, Fasl,
Met, Rasgrp1, Maf, F2rl1, Ccr1, Abca1
